Idiopathic Hypoparathyroidism
Homo sapiens, Enrichr library DisGeNET

Set type: genes associated with a disease
Resource: https://www.disgenet.org

Genes (9):
- AIRE (autoimmune regulator)
- CASR (calcium sensing receptor)
- CDR1 (cerebellar degeneration related 1)
- HLA-A (major histocompatibility complex, class I, A)
- HLA-B (major histocompatibility complex, class I, B)
- HLA-DRB1 (major histocompatibility complex, class II, DR beta 1)
- PTH (parathyroid hormone)
- PTRH1 (peptidyl-tRNA hydrolase 1 homolog)
- RBM45 (RNA binding motif protein 45)
